Organism: Homo sapiens
Source: Enrichr library Rummagene signatures
Set type: gene sets mined from supplementary tables of open-access papers
Resource: https://rummagene.com/

Labelled down (190):
CEBPG, CHEK2, DAXX, DOT1L, EGFR, EIF2AK3, EIF2AK4, ELAVL1, ELP1, EP300, ETS1, F2, FABP4, FBXW11, FGF10, FZD2, FZD5, GSPT1, HAMP, HCFC1, HIF1A, HMG20B, HMGA1, HNRNPR, HOXB2,
HSBP1, HSF1, IGF2, ILK, IRAK1, IREB2, IRF5, IRF6, JUN, KAT5, KDM6A, KLF6, LEPR, LMNA, LSM14A, LTF, MACROH2A2, MAML1, MAP2K3, MAP3K5, MECP2, MED1, MED12, MED25, MED31,
MEGF8, MKKS, MKNK1, MKNK2, MNAT1, MNDA, MNX1, MORF4L1, MYBBP1A, MYBL2, NCOA2, NEDD4L, NFE2L3, NFIA, NFKB2, NFKBIB, NFKBIL1, NKX6-1, NME1-NME2, NME2, NME2P1, NOP2, NOS1, NPNT, NR2F6,
NR5A2, NSD3, NUP85, OTUD7B, OTX1, OVOL1, P2RY1, PAWR, PBX1, PIM1, PINK1, PIWIL2, PIWIL4, PKIG, PLA2G1B, POFUT1, POLD1, POM121, POM121B, POM121C, POU6F2, PPRC1, PRKD2, PRKDC, PROX1,
PTGES2, PTK2B, PTPN22, PYHIN1, RAB27A, RAF1, RBM15B, RBM39, RBPJ, RBX1, REL, RGS2, RNF40, RNF41, RNH1, RPL39, RPL7, RPL9, RPLP0, RPLP0P6, RPS2, RUVBL2, S1PR1, SAFB2, SAV1,
SCAP, SCRT1, SEC16B, SETD7, SF3B4, SFPQ, SIX3, SLC9A1, SMAD1, SMAD6, SMARCA2, SMARCB1, SMARCD1, SMARCD3, SMO, SMYD3, SNRNP70, SNRPA, SORBS3, SOX8, SPRED2, SRPK1, SRSF9, SSB, STAT1,
STK16, SUB1, SUPT5H, TCEA3, TCF3, TEAD4, TET2, TFAM, TGIF2, TICAM1, TIPARP, TOB2, TOP1, TP53INP1, TRADD, TRAF7, TRIB2, TRIM24, TRIM38, TRIM8, TSKU, TSPAN8, U2AF2, USP16, USP21,
WWC1, XRCC6, YAP1, ZBTB16, ZBTB7A, ZFHX3, ZMIZ2, ZNF219, ZNF324, ZNF324B, ZNF362, ZNF420, ZNF511, ZNF667, ZNF768

Gene list: PMC6547541-13059 2019 1713 MOESM2 ESM.xlsx-PageRank DN-Unnamed 35
Study: PMC6547541
